# complement component 7 deficiency

Organism: Homo sapiens
Source: Alliance of Genome Resources disease annotations
Evidence codes: IAGP association of genotype and phenotype

A complement deficiency that is characterized by recurrent bacterial infections, has material basis in mutation in the C7 gene.

Associated genes (1):
- C7 (complement C7): implicated, IAGP

Identifier: DOID:0060300
Synonyms: C7D; C7 deficiency; C7-RELATED CONDITION; C7-RELATED DISORDERS
Parent terms: is a complement deficiency
